Organism: Homo sapiens
Source: miEAA, miRPathDB GO Biological process mature

microRNAs (8):
- hsa-miR-203a-3p
- hsa-miR-206
- hsa-miR-200b-3p
- hsa-miR-4678
- hsa-miR-200a-3p
- hsa-miR-212-3p
- hsa-miR-34a-3p
- hsa-miR-452-5p

microRNA set: axis specification
